HEP_3B2_1-7
Homo sapiens, Harmonizome dataset COSMIC Cell Line Gene Mutation Profiles

disease: hepatocellular carcinoma (Cell Line Ontology, CLO_0003703)

Set type: cell line
Association: gene-cell line associations by mutation of gene in cell line
Measurement: gene mutation by data aggregation

Genes (419):
ZFHX2 ZNF609 NEDD4 USP53 KLRF1 SIGLEC11 CYBA DNAI2 WNT3A MIS18BP1 CCDC34 COMP SFT2D1 ERAP1 TCF3 ZNF292 AKAP13 ZNF26 CNNM3 ZNF827 RUSC2 MXRA8 UGT1A6 ITGAM RTKN
PRKD2 PLPPR2 SLC45A4 ANO3 SERPINA2 LMF1 KRTAP4-4 RBMXL2 LRGUK CSMD1 ABHD16A EPPK1 TTLL8 SHANK1 FUCA2 SLC18A3 STK31 KCNH2 EEFSEC CREBBP PDE1C PRX LRRC20 FAT1 TRIM64C
MYBPC2 PLEKHG7 EIF2S3 UGGT1 DPP3 GFRAL PKNOX1 ARHGEF11 KIR3DL3 BHLHE41 GJB7 H3C2 URB2 DTL LMLN ZNF835 EPDR1 UAP1L1 SLC15A2 SYNGR2 DSC1 RFX6 TFCP2L1 RERE PRAMEF11
RABGAP1L ANKRD36C TAS1R3 ZMIZ2 PLBD1 SIGLEC16 MUC4 CACNA1S AEBP1 OR10K2 NEB SLC25A12 RBL1 RPRD2 UGT1A10 UNC80 OSBPL5 MASTL PHACTR4 PRB2 BTBD2 GBP7 NOD2 ISG20 DCC
DAGLA BCR ZNF597 VWA3A PHRF1 RCE1 CDKN2A CCDC88A UGT1A3 HEPHL1 SPTBN4 ACTBL2 PABPC3 ACSL6 FRA10AC1 NLRP10 LEPROT WNT5B ARL6IP6 KDM4C RYR3 LILRB3 SUN1 SCUBE3 PCDHAC2
CKMT1B OPTC KLHL36 GLIS1 GULP1 DUOX1 EPG5 SLC4A8 CEACAM21 ACAD10 ADRB2 ATP1A1 RB1 ITGA7 RIN2 TNS3 MUC5AC LRIT2 CLCN4 SCN2A CDHR5 CREB3L2 BCLAF1 CASKIN1 COA6
SLC35H1 NAA15 DNAH8 MBD1 ALG9 HPD CNTNAP2 FRG2 CAPG MAFG ATP12A POLR1E PLXNA4 MOG PARP12 BBX ADGB ADRM1 SETD1A OLFM3 MXD3 CD74 ERCC3 AIMP2 NHS
POTEJ C7 GRIP2 GSG1 CIBAR2 AXIN1 CDH9 BMS1 LRRC28 ARMCX6 VPS13A TMEM72 PSG6 APOM CDC42BPA MSLN HBE1 TLR1 OVCH1 FDXACB1 ATP11C TPTE2 BTNL3 CALHM4 HOXC5
YIF1A MTCL2 MYL5 UGT1A7 MPDZ PPP1R9A NUP210L ZC3H7B DMXL1 ZNF638 WDR27 COX20 MUC6 COLEC11 TRIO KCNJ14 IZUMO3 RTP4 CRYBG1 NUCLEOLIN MUC12 NBEA ACSM4 PIP4K2C LITAF
ANKS6 ZNF841 BTNL2 OTUD6B UGT1A1 LMX1B SLCO1B3 KIR2DL3 KMT2C PCDHA6 PCDHB1 TRPV6 PRMT3 UGT1A5 LAMA5 AZGP1 TMC6 MYLK NUP133 NUDT16 SLC2A9 MTR DNAH2 HYDIN CLDND1
PYCARD CFAP53 L1TD1 TMEM116 VPS13C NUP214 ATP2B4 OR2H2 RIBC2 FCGBP ZNF92 MLH3 INSYN2B TBC1D5 RAD51AP1 BMPR2 RGS11 COL4A3 RBBP9 LHFPL5 KCTD12 STARD9 PRR12 KIRREL1 CEP89
TOPBP1 RPLP2 SLC26A1 L1CAM DUOX2 CAST SLITRK4 POTEI CASC3 IL32 RFX2 DENND5A ASTN2 NELFA RNF113B SIX4 MYL7 MAP4K5 DKKL1 DNAH5 OR51A4 NTMT2 NFE2L2 OR2T27 ZNF599
EP300 WDR87 FOXG1 GRIA4 WWC1 ZNF880 TSC22D2 PSMD1 SLAMF9 NFATC1 SART1 CHML GATM GYPE LAMA1 ESRP1 ZNF581 CADPS2 PPP4C NUMB CRYBG3 RSPH3 ADAM19 ATP8B1 BCAM
TAS2R5 CNTNAP3 TRIM16 OR2T33 EIF3F PCDHB11 TRRAP PKD1L1 HIPK3 PAIP1 ZNF479 ALOXE3 CTTNBP2 TMEM63C ACOT13 PDILT ZNF500 ITPR2 UGT1A9 DCHS1 MUC20 SLC6A12 TRIM35 IFNGR2 AURKA
ZC3HAV1L OPN3 ADAMTSL2 TMEM242 PRKCH SMARCC2 SAXO1 TAOK2 DOCK8 OR5B21 LRRN1 ASCC3 KCNAB3 FKBP1C MYOM1 UGT1A4 OR52I2 RRP8 TENM4 USH2A CRNN HGS KIR2DL4 GPR34 FGD5
DCAF4 MYT1L IL22RA2 OTOF COL5A3 UGT1A8 DOCK6 MUC5B NUDT3 CDC37 PPP1R7 ANKRD11 PCDH12 MUC17 PIDD1 GGA1 CLDN22 ABCB9 EIF2AK1 STAB2 ATF7 MLN EXOC5 TMEM63A MS4A14
DOCK5 UNC45B OBSCN VCF2 SFMBT1 TRIM43 RINT1 TPTE TCEAL5 NARS1 NFASC FLG TIAM1 TXNDC2 ADAM12 ARHGAP15 UTRN PCF11 ZNF57
